Organism: Mus musculus
Source: Mouse Genome Informatics, Mammalian Phenotype annotations of single-gene genotypes

Genes whose perturbation gives this phenotype (1):
- Arid1b (AT-rich interaction domain 1B): Arid1b<em1Hzhu>/Arid1b<+> PMID:28695822

Phenotype: decreased cerebral cortex cell number
decrease in the number of cells of the cerebral cortex
Identifier: MP:0020594
Synonyms: decreased cerebral cortex cell count; reduced cerebral cortex cell count; reduced cerebral cortex cell number
Parent terms: is a abnormal cerebral cortex cell number
